Organism: Caenorhabditis elegans
Source: WormEnrichr library GO Biological Process AutoRIF
Set type: genes linked to the term through PubMed papers that mention both

Genes (188):
ags-3, air-2, anc-1, ani-1, ani-2, ani-3, apc-1, apx-1, aspm-1, atl-1, atx-2, baf-1, bir-1, bmk-1, brc-1, brc-2, bub-1, C56E6.2, ccr-4, cdc-25.1, cdc-48.1, cdc-48.2, cdk-1, cdk-2, cdk-4,
chk-1, chn-1, cids-2, cki-1, cki-2, cls-2, cmd-1, coh-3, cosa-1, cul-2, cul-3, cul-4, cya-1, cyb-1, cyb-2.1, cyb-2.2, cyb-3, cyd-1, cye-1, czw-1, daf-16, daf-2, dlc-1, dli-1, dog-1,
dpy-27, dpy-28, egl-1, ego-1, elb-1, elc-1, emb-1, emb-27, emb-30, emr-1, F46C5.9, fbf-1, fbf-2, fcd-2, fem-3, figl-1, fog-3, fzy-1, gei-17, gld-1, gld-3, glp-1, goa-1, gpa-16, gpr-1,
gpr-2, gsk-3, gsp-1, gsp-2, ham-3, hecd-1, him-18, him-3, him-6, hip-1, hpl-1, hpl-2, htp-3, ife-1, ify-1, ipp-5, klp-18, klp-19, klp-7, lab-1, lag-2, lem-2, lem-3, lem-4, let-711,
let-99, lig-4, lin-12, lin-23, lin-35, lin-5, lin-53, lis-1, lrr-1, mab-3, mbk-2, mdf-1, mdf-2, mdh-1, mei-1, mei-2, mel-26, mel-28, mes-2, mes-3, mes-4, mes-6, mett-10, mex-1, mex-3,
mex-5, mex-6, mif-2, mix-1, nhr-23, nmy-2, npp-1, npp-11, npp-13, npp-3, npp-4, oma-1, pal-1, par-3, par-6, pie-1, pkc-3, plk-1, pos-1, ppfr-1, ppfr-4, pph-4.1, prom-1, puf-8, rad-51,
rbx-1, rec-8, rfl-1, rrf-1, rsa-2, san-1, sao-1, sas-5, sep-1, sgo-1, skp-1, smo-1, spat-1, spd-3, spd-5, such-1, swsn-2.2, sygl-1, syp-3, tba-1, tba-2, tlk-1, tra-2, trd-1, ubc-9,
ubxn-2, ubxn-3, ufd-1, ulp-1, ulp-4, unc-84, wapl-1, wee-1.3, xpf-1, zen-4, ztf-8, zyg-1, zyg-9

Gene set: mitotic nuclear division (GO:0140014)
